interleukin-13 production
Mus musculus, miEAA, miRPathDB GO Biological process mature

microRNAs (6):
- mmu-miR-509-5p
- mmu-miR-1960
- mmu-miR-148b-3p
- mmu-miR-148a-3p
- mmu-miR-378a-3p
- mmu-miR-152-3p
